Organism: Drosophila melanogaster
Source: FlyBase gene groups

Members (1):
- CG7582 (uncharacterized protein)

Gene group: Unclassified ether hydrolases (EHYD-U)
Identifier: FBgg0001362
Parent terms: subgroup of Ether hydrolases (EHYD)
